renal hypomagnesemia 6
Homo sapiens, Alliance of Genome Resources disease annotations

A hypomagnesemia characterized by autosomal dominant inheritance of severely lowered serum magnesium levels without other electrolyte disturbances or abnormalities in urinary magnesium excretion that has material basis in heterozygous mutation in the CNNM2 gene on chromosome 10q24.

Identifier: DOID:0060884
Synonyms: HOMG6
Parent terms: is a primary hypomagnesemia; is a renal tubular transport disease
Evidence codes: IAGP association of genotype and phenotype

Associated genes (1):
- CNNM2 (cyclin and CBS domain divalent metal cation transport mediator 2): implicated, IAGP
